Organism: Danio rerio
Source: FishEnrichr library GO Biological Process 2018
Set type: genes annotated to a Gene Ontology biological process

Genes (22):
- celf2 (cugbp, Elav-like family member 2)
- crnkl1 (crooked neck pre-mRNA splicing factor 1)
- srpk1a (SRSF protein kinase 1a)
- sf3a2 (splicing factor 3a, subunit 2)
- celf3b (cugbp, Elav-like family member 3b)
- srpk2 (SRSF protein kinase 2)
- khdc4 (KH domain containing 4, pre-mRNA splicing factor)
- celf4 (CUGBP, Elav-like family member 4)
- srpk1b (SRSF protein kinase 1b)
- sart3 (spliceosome associated factor 3, U4/U6 recycling protein)
- celf5a (cugbp, Elav-like family member 5a)
- srsf6b (serine and arginine rich splicing factor 6b)
- luc7l3 (LUC7-like 3 pre-mRNA splicing factor)
- zgc:158803 (zgc:158803)
- celf3a (cugbp, Elav-like family member 3a)
- luc7l (LUC7-like (S. cerevisiae))
- si:dkey-205h23
- si:ch211-220i18
- celf1 (cugbp, Elav-like family member 1)
- celf5b (cugbp, Elav-like family member 5b)
- sf3b1 (splicing factor 3b, subunit 1)
- srpk3 (SRSF protein kinase 3)

Set: spliceosomal complex assembly (GO:0000245)
